Compound: WAY-269726
Species: Homo sapiens
Database: Probes & Drugs

Targets (5):
- CYP3A4 (cytochrome P450 family 3 subfamily A member 4): biochemical pActivity 5.1
- CYP1A2 (cytochrome P450 family 1 subfamily A member 2): biochemical pActivity 5.1
- CYP2C19 (cytochrome P450 family 2 subfamily C member 19): biochemical pActivity 5.55
- TSHR (thyroid stimulating hormone receptor): biochemical pActivity 4.8
- HPGD (15-hydroxyprostaglandin dehydrogenase): biochemical pActivity 4.9
